# GOBP_PLATELET_MORPHOGENESIS

Organism: Homo sapiens
Source: MSigDB 2026.2.Hs, GO biological process

platelet morphogenesis

Members (19):
- VPS33A (VPS33A core subunit of CORVET and HOPS complexes)
- CASP9 (caspase 9)
- BAP1 (BRCA1 associated deubiquitinase 1)
- CIB1 (calcium and integrin binding 1)
- MYH9 (myosin heavy chain 9)
- PTPRJ (protein tyrosine phosphatase receptor type J)
- CASP3 (caspase 3)
- NBEAL2 (neurobeachin like 2)
- MEF2C (myocyte enhancer factor 2C)
- PRKDC (protein kinase, DNA-activated, catalytic subunit)
- TUBB1 (tubulin beta 1 class VI)
- MPIG6B (megakaryocyte and platelet inhibitory receptor G6b)
- GATA1 (GATA binding protein 1)
- ACTN1 (actinin alpha 1)
- WDR1 (WD repeat domain 1)
- ZFPM1 (zinc finger protein, FOG family member 1)
- TPM4 (tropomyosin 4)
- MPL (MPL proto-oncogene, thrombopoietin receptor)
- CLEC1B (C-type lectin domain family 1 member B)

Exact source: GO:0036344
